Petromyzon marinus: curated Gene Ontology annotations
Source: UniProt-GOA
Evidence codes: EXP inferred from experiment; IDA direct assay; ISS sequence or structural similarity

cytoskeleton (cellular component, GO:0005856)
- LOC116951639 (Actin, cytoplasmic type 5): located in, ISS

dense body (cellular component, GO:0097433)
- LOC116951639: located in, ISS

endoplasmic reticulum membrane (cellular component, GO:0005789)
- dio2 (Type II iodothyronine deiodinase): located in, ISS

extracellular region (cellular component, GO:0005576)
- FGG (Fibrinogen gamma chain): located in, EXP PMID:12501189
- P86454 (C-type lectin 65 kDa subunit): located in, IDA PMID:18937980
- P33573 (Fibrinogen alpha-2 chain): located in, ISS
- P02674 (Fibrinogen alpha-1 chain): located in, EXP PMID:12501189
- P02678 (Fibrinogen beta chain): located in, EXP PMID:12501189
- Q9PRY2 (C-type lectin 35 kDa subunit): located in, IDA PMID:18937980

focal adhesion (cellular component, GO:0005925)
- LOC116951639: located in, ISS

membrane (cellular component, GO:0016020)
- RHO (Rhodopsin): located in, ISS

mitochondrial inner membrane (cellular component, GO:0005743)
- MT-CO3 (Cytochrome c oxidase subunit 3): located in, ISS
- mt-cyb (Cytochrome b): located in, ISS
- MT-CO2 (Cytochrome c oxidase subunit 2): located in, ISS
- MT-CO1 (Cytochrome c oxidase subunit 1): located in, ISS

photoreceptor disc membrane (cellular component, GO:0097381)
- RHO: located in, ISS

plasma membrane (cellular component, GO:0005886)
- LOC116951639: located in, ISS
- TAAR365 (Trace amine-associated receptor 365): located in, ISS
- RHO: located in, ISS

proton-transporting ATP synthase complex (cellular component, GO:0045259)
- MT-ATP6 (ATP synthase F(0) complex subunit a): part of, ISS

respiratory chain complex I (cellular component, GO:0045271)
- MT-ND4L (NADH-ubiquinone oxidoreductase chain 4L): part of, ISS

respiratory chain complex IV (cellular component, GO:0045277)
- MT-CO3: part of, ISS
- MT-CO2: part of, ISS
- MT-CO1: part of, ISS

G protein-coupled opsin signaling pathway (biological process, GO:0016056)
- RHO: involved in, ISS

G protein-coupled receptor signaling pathway (biological process, GO:0007186)
- TAAR365: involved in, IDA PMID:34600890

absorption of visible light (biological process, GO:0016038)
- RHO: involved in, ISS

innate immune response (biological process, GO:0045087)
- P86454: involved in, IDA PMID:8192354
- Q9PRY2: involved in, IDA PMID:18937980

positive regulation of erythrocyte aggregation (biological process, GO:0034120)
- P86454: involved in, IDA PMID:18937980
- Q9PRY2: involved in, IDA PMID:18937980

proton motive force-driven ATP synthesis (biological process, GO:0015986)
- MT-ATP6: involved in, ISS

proton transmembrane transport (biological process, GO:1902600)
- MT-ATP6: involved in, ISS

skeletal muscle satellite cell migration (biological process, GO:1902766)
- LOC116942383 (Rho-related GTP-binding protein RhoA-D-like): involved in, ISS

transducin-mediated opsin signaling pathway (biological process, GO:0141190)
- RHO: involved in, ISS

wound healing, spreading of cells (biological process, GO:0044319)
- LOC116942383: involved in, ISS

11-cis retinal binding (molecular function, GO:0005502)
- RHO: enables, ISS

D-mannose binding (molecular function, GO:0005537)
- P86454: enables, IDA PMID:18937980
- Q9PRY2: enables, IDA PMID:18937980

G protein-coupled photoreceptor activity (molecular function, GO:0008020)
- RHO: enables, ISS

NADH dehydrogenase (ubiquinone) activity (molecular function, GO:0008137)
- MT-ND4L: enables, ISS

cytochrome-c oxidase activity (molecular function, GO:0004129)
- MT-CO3: enables, ISS
- MT-CO2: enables, ISS
- MT-CO1: enables, ISS

proton channel activity (molecular function, GO:0015252)
- MT-ATP6: enables, ISS

trace-amine receptor activity (molecular function, GO:0001594)
- TAAR365: enables, IDA PMID:34600890
